GO term: 90S preribosome
Species: Danio rerio
Database: Gene Ontology annotations
Description: A large ribonucleoprotein complex considered to be the earliest preribosomal complex. In S. cerevisiae, it has a size of 90S and consists of the 35S pre-rRNA, early-associating ribosomal proteins most of which are part of the small ribosomal subunit, the U3 snoRNA and associated proteins.
Identifier: GO:0030686
Parent terms: is a preribosome
Child terms with annotated genes: Noc1p-Noc2p complex (1); Noc4p-Nop14p complex (1); Pwp2p-containing subcomplex of 90S preribosome (1); UTP-C complex (1); Mpp10 complex (2); PeBoW complex (3)
Aspect: cellular component
Evidence codes: IBA biological aspect of ancestor

Genes annotated directly: part of, IBA (4):
bms1 rrp36 tsr1 kri1

Further genes annotated to more specific terms (9):
bop1, imp3, mphosph10, noc2l, noc4l, nol6, pes1, wdr12, wdr36
